Organism: Xenopus laevis
Source: Alliance of Genome Resources disease annotations
Evidence codes: IEA electronic annotation

Associated genes (8):
- cfb.L (complement factor B L homeolog): marker via orthology, IEA based on CFB (Hsa)
- cfb.S (complement factor B S homeolog): marker via orthology, IEA based on CFB (Hsa)
- il18.L (interleukin 18 gene 1 L homeolog): marker via orthology, IEA based on IL18 (Hsa)
- il18.S (interleukin 18 gene 1 S homeolog): marker via orthology, IEA based on IL18 (Hsa)
- il1b.L (interleukin 1 beta L homeolog): marker via orthology, IEA based on IL1B (Hsa)
- il1b.S (interleukin 1 beta S homeolog): marker via orthology, IEA based on IL1B (Hsa)
- tnf.L (tumor necrosis factor L homeolog): implicated via orthology, IEA based on TNF (Hsa)
- tnf.S (tumor necrosis factor S homeolog): implicated via orthology, IEA based on TNF (Hsa)

Disease: paracoccidioidomycosis
A primary systemic mycosis that results in systemic fungal infection located in mucosa, located in lymph nodes, located in bone, located in skin or located in lungs, has material basis in Paracoccidioides brasiliensis.
Identifier: DOID:12662
Synonyms: mucocutaneous-lymphangitic paracoccidioidomycosis; paracoccidioidal mycosis; paracoccidioidomycoses; South American blastomycosis
Parent terms: is a cutaneous mycosis; is a primary systemic mycosis; is a bone disease; is a cellulitis; is a lung disease; is a lymph node disease
